deoxynucleoside kinase activity
Bos taurus, Gene Ontology annotations

Catalysis of the reaction: ATP + 2'-deoxynucleoside = ADP + 2'-deoxynucleoside 5'-phosphate.

Identifier: GO:0019136
Parent terms: is a nucleobase-containing compound kinase activity
Child terms with annotated genes: deoxyadenosine kinase activity (2); deoxycytidine kinase activity (2); deoxyguanosine kinase activity (2); thymidine kinase activity (2)
Aspect: molecular function
Evidence codes: IEA electronic annotation

Genes annotated directly (2):
- DCK (deoxycytidine kinase): enables, IEA
- DGUOK (deoxyguanosine kinase): enables, IEA

Further genes annotated to more specific terms (2):
- TK1 (thymidine kinase 1)
- TK2 (thymidine kinase 2)
